RNA transport (GO:0050658)
Caenorhabditis elegans, WormEnrichr library GO Biological Process GeneRIF Predicted zscore

Set type: genes predicted for the term from their co-expression with genes already linked to it

Genes (200):
nssp-70, adm-2, gpcp-1, mab-31, egl-44, camt-1, fbxl-1, ceh-18, kin-1, C07E3.3, unc-94, seb-3, nep-21, nhr-1, lim-9, nhr-3, ZK355.2, syx-2, rpy-1, unc-43, abts-3, sek-1, F21D12.3, dyc-1, exc-5,
ckr-2, adah-1, atln-1, M02E1.1, mfsd-6, cpna-5, azin-1, npr-28, B0198.3, unc-1, unc-108, nhr-49, T10B10.4, cab-1, zip-2, ida-1, atgp-1, ndrr-2, klc-2, frm-7, jip-1, nfki-1, F47B8.2, Y54G2A.26, mig-39,
lin-18, lin-59, mef-2, F32B5.7, toca-1, cnb-1, nhr-138, pkc-1, egl-8, C03A3.2, pde-4, unc-53, R04E5.8, T28B11.1, txt-19, rgs-6, unc-11, aat-5, nhr-45, unk-1, F32B5.6, tmbi-4, nhr-88, pdfr-1, klp-4,
unc-2, dkf-2, tps-1, mmad-1, kin-29, pde-1, gmeb-1, egl-4, K05F1.6, bar-1, gob-1, daf-16, nrsn-1, noca-2, rbf-1, T19D12.6, gem-1, ric-7, C18B2.4, rege-1, dgk-5, K03A11.5, ZC443.3, tom-1, nhr-4,
C11E4.6, nhr-14, sem-4, nlp-14, Y43E12A.2, mvk-1, ubc-8, unc-9, ipla-2, lst-2, hda-4, dnbp-1, tax-6, nhr-126, soc-2, mbl-1, let-60, exc-7, unc-14, tpa-1, plc-1, ipla-7, sipa-1, F20D1.3, ncs-2,
clp-4, ptl-1, nhr-6, R02F11.3, M163.1, T01E8.1, rab-11.1, ppm-2, rab-1, dyn-1, rgl-1, unc-7, bam-2, jph-1, cdka-1, nrx-1, gbb-1, inx-1, C34F6.10, acy-4, snt-5, miz-1, F40B5.2, hlh-30, mlk-1,
aakg-4, rab-3, DH11.5, T28D6.4, nep-26, eat-6, C29H12.6, lgc-39, rskn-2, saeg-1, nhx-4, M01H9.3, C04E6.7, nep-11, F28C1.3, C26D10.6, unc-103, acl-12, H10E21.5, pitp-1, crim-1, hif-1, vhp-1, lpin-1, cest-26,
scrm-1, aex-3, pde-3, zfp-1, unc-10, glt-4, R05G6.10, tmem-184, mgl-2, rig-3, T12A7.2, vps-32.1, kcc-2, gpa-7, gid-2, daf-5, kin-2, frm-3, dnj-20, ncr-1, crh-2, F20D6.8, clip-1, unc-18, zip-9
